Coats disease
Homo sapiens, Enrichr library Rare Diseases AutoRIF Gene Lists

Set type: genes associated with a disease
Resource: https://amp.pharm.mssm.edu/geneshot/

Genes (324):
PSEN1, NPR1, BAD, FRY, CDKN1A, MSC, TRIO, AFP, SIX2, RLF, CASP3, MYC, GAK, VPS35, PSEN2, CCL2, CR1, CCL18, FZD4, CCR7, LCP1, SKI, APOE, RIT2, RIDA,
CD68, TG, TRIM27, BOLL, RS1, GLP1R, SOX18, AVEN, HIF1A, BOK, CFHR1, SLA, CRLF2, CNTF, CXCR4, MYCN, MME, FEV, BORA, PLIN2, LBP, GAL, MYD88, TSPAN12, CAST,
MIA, PIP, ERG, THY1, NODAL, HES7, JAK1, PGF, APLNR, BRCA1, SLPI, TFPI, TRPV3, ICAM1, CDK2, HIP1R, SLC2A9, IDS, CD44, HLA-G, PLIN1, ABO, MPG, SNCA, DDT,
TNF, CCL20, EPCAM, HBA1, NGF, CD163, GFAP, RCBTB1, TF, NEBL, LRP5, BCAN, CFP, STRADA, COL4A1, ADA, CFTR, LSS, ATP7A, HTT, MAPT, PDCD10, PANK2, SMAD2, EIF6,
CD4, FLI1, PICALM, DCPS, MPO, CTLA4, ITGA4, DEFB4A, KIN, SRI, VLDLR, VSNL1, MARCO, IGFBP7, APRT, CTNS, GBA1, KY, MAP3K7, STAR, IL13, CHIT1, CCL19, TINF2, CAD,
TEN1, GSTZ1, CXCL1, PTEN, MBP, RIOX2, RIPK2, C3, SLC2A4, PHB1, MAPK8, DKC1, M6PR, APLN, TGFBR1, AIRE, APP, AGGF1, CD28, NUCLEOLIN, MIF, HOXD11, VEGFA, EBP, TLR1,
RPGR, CEP290, CASP1, TNNT2, OCLN, TNFRSF4, SLN, GDA, CUL3, FASLG, GAN, MOG, KLHL12, BRCA2, CD83, AGTR2, TGFB1, CD34, UBC, SCD, KIT, F2, PML, SRM, MMP7,
DGKQ, RYK, RHO, CRX, IL6R, NDP, C9orf72, MUC4, SNX3, BAX, ARMC8, FRAS1, CDKN1B, FGF2, CBLIF, RAB1A, ACE, TNFAIP6, CCL17, SEC13, HAS2, TEK, TPM3, MTOR, FOXP3,
SAR1A, GRN, PRKN, KRIT1, KRT5, TRPM2, KRT14, MMP12, GDNF, IDE, H2AX, SCYL1, NPS, HELB, FOXC2, REN, GAA, PAX6, SCT, TANK, EGFR, MYBPC3, PKHD1, SLC39A14, VIP,
ZNF408, TJP1, PPARA, PTS, POLE, RASA1, LRRK2, CAPS, ZEB2, GAPDH, DIRAS3, SLC39A8, AHR, CRB1, MOK, CLC, CFH, COPB2, DEFA1, CD80, ATM, MUC2, FADD, IL10, FAS,
AGTR1, LAMP3, MAG, HFE, CEACAM5, CAPS2, PALM, PVR, FH, IGF2R, VCAN, ABCA4, TPM1, BIN1, MUC7, CNP, TSLP, CTBS, WNT3A, RAD51, CLDN5, HDAC3, CEBPA, FGFR3, CTC1,
TLR2, AGL, TP53, SRF, E2F1, SBDS, ARC, PDGFRB, BCR, HP, DEFA3, ARF1, CD14, DBP, VHL, HIP1, MUC1, NOTO, PI3, ALMS1, SEMA3B, HLA-DRB1, PDLIM7, COIL, CETN3,
EPO, SQSTM1, RBP3, BDNF, MCC, SPR, VPS26A, IL17C, GIP, NOTCH3, MALL, AFM, RLBP1, CIC, RPE, TLR4, MYH7, CHEK2, GSTP1, TNNI3, ADRA2A, VIT, DNAJC13, CLU
